# RP6-99M1.2

Organism: Homo sapiens
Source: miEAA, NPInter precursor

microRNAs (3):
- hsa-mir-24-1
- hsa-mir-194-2
- hsa-mir-181d
